Organism: Homo sapiens
Source: CellMarker 2.0
Tissue: Lymphoid tissue
Condition: normal

Marker genes (1):
- SCGB1B2P (secretoglobin family 1B member 2, pseudogene): experiment (PMID 31010835)

Cell type: Secretory (glandular) cell, Lymphoid tissue
Cell Ontology: CL:0000151
Papers: Single-Cell Lymphocyte Heterogeneity in Advanced Cutaneous T-cell Lymphoma Skin Tumors. Clinical cancer research : an official journal of the American Association for 2019 (PMID 31010835)
